positive regulation of viral budding via host ESCRT complex
Rattus norvegicus, Gene Ontology annotations

Any process that activates or increases the frequency, rate or extent of viral budding via host ESCRT complex.

Identifier: GO:1903774
Synonyms: up regulation of viral budding via host ESCRT complex; up-regulation of viral budding via host ESCRT complex; upregulation of viral budding via host ESCRT complex
Parent terms: is a regulation of viral budding via host ESCRT complex; is a positive regulation of viral life cycle
Regulates: positively regulates viral budding via host ESCRT complex
Aspect: biological process
Evidence codes: IEA electronic annotation; ISO sequence orthology

Genes annotated directly (3):
- Vps37b (VPS37B subunit of ESCRT-I): involved in, IEA
- Tsg101 (tumor susceptibility 101): involved in, ISO
- Vps4a (vacuolar protein sorting 4 homolog A): involved in, ISO
